# PIK3R4 (phosphoinositide-3-kinase regulatory subunit 4)

Organism: Homo sapiens
Source: KEA3, ARCHS4.coexp library
Content: genes co-expressed with the kinase across public RNA-seq samples

Co-expressed genes (300):
AAGAB, ABCE1, ACACA, ACLY, ADAR, AFG3L2, AHCTF1, ALDH18A1, ALKBH8, ANAPC1, ANLN, AP2B1, API5, ARCN1, ARFGEF1, ARFGEF2, ARHGAP11A, ARHGAP12, ASCC3, ASXL2, ATAD2, ATP11B, ATP11C, ATP13A3, ATR,
B3GALT2, BARD1, BIRC6, BLTP2, BNIP3P40, BUB1, BUB1B, CAD, CAND1, CANX, CAPRIN1, CCDC117, CCT3, CCT4, CCT5, CDC25A, CDCA5, CEP192, CEP55, CHD4, CHD8, CHML, CKAP5, CLTC, CNOT1,
COPA, CPD, CREBZF, CSDE1, CSE1L, CTNNB1, CTPS1, DARS2, DDB1, DDX21, DESI2, DHX15, DHX9, DLAT, DNAJC13, DSG2, DTL, ECPAS, EEF2, EIF3B, EIF3C, EIF4A1, EIF4B, EIF4G1, EIF4G2,
EIF4H, EPRS1, ETF1, EXO1, FAM199X, FANCI, FBXL3, FBXO28, FHOD1, FKBP4, FRMD4B, G3BP1, GANAB, GAPDHP54, GCN1, GMPS, GPBP1L1, GPR156, GTF2I, GTF3C1, GTF3C4, HACD3, HASPIN, HEATR1, HECTD1,
HNRNPC, HNRNPF, HNRNPK, HNRNPL, HNRNPU, HSPA8, HSPA9, HSPD1, HUWE1, IARS2, ICE1, ICMT, IDE, IFNWP18, IGF2BP1, IGF2R, INCENP, IPO5, IPO7, IQGAP1, JADE3, JPT2, KDM1A, KDM3B, KIAA0232,
KIF11, KIFC1, KIR3DS1, KLHL2, KPNB1, LARP1, LARP4, LMBRD1, LMNB1, LRBA, LRPPRC, LRRC59, LYPLA1, MCM3, MCM4, MCM6, MCMBP, MDN1, MED13, METTL13, METTL8, MLEC, MSH2, MSH6, MTCO3P19,
MTND4P32, MTOR, MYBBP1A, MYBL2, NAA50, NAT10, NCAPD2, NCAPD3, NCAPG2, NCKAP1, NDC1, NOLC1, NONO, NOP9, NOTCH2, NSD1, NSUN2, NUDT21, NUFIP2, NUP153, NUP155, NUP160, NUP188, NUP205, OPA1,
OR8B4, PAICS, PANK3, PARP1, PCF11, PDCD11, PDS5A, PES1, PHB1P12, PHB2, PIK3C2A, PIP5K1A, PLAA, PLCG2, PPIG, PPP1CC, PPP1R11, PPP6R3, PRKCI, PRKDC, PRPF8, PRR14L, PRYP2, PTAR1, PTBP3,
QSER1, RAB22A, RACGAP1, RAD21, RAD23B, RANBP2, RB1CC1, RBM12, RBM15, RBMY3AP, RCC2, RIF1, RLIM, RNF169, ROR2, RPL23AP58, RPL35AP23, RPL4, RPN1, RPRD1A, RRM1, RRP1B, RSL24D1P8, RYK, SEC61A1,
SELENOI, SERBP1, SF3B3, SGPP1, SINHCAF, SLC16A1, SLC25A24, SLC25A6P3, SLC38A2, SLC7A1, SMC1A, SMC4, SMG1, SMG5, SND1, SP1, SPCS3, SPG11, SPTLC1, SRSF1, SSRP1, STIP1, STT3B, SUMO4, SUPT16H,
TAF4B, TARS1, TASOR2, TCF20, TICRR, TIMELESS, TM9SF3, TMPO, TNPO1, TOMM70, TOPBP1, TPX2, TRIM28, TRIM35, TRIP12, TRRAP, TSR1, TWF1, U2SURP, UBA2, UBE3C, UBQLN1, UBQLN2, UBR4, UBR5,
UGGT1, UHMK1, UHRF2, URB1, URB2, URI1, USO1, USP24, USP31, USP7, USP9X, UTP20, VPS13A, WAPL, WDR3, WDR5, XPO1, XPOT, XRCC5, XRCC6, YOD1, ZDHHC20, ZDHHC5, ZNF273, ZNF33BP1
